Transcription factor: THAP3 (THAP domain containing 3)
Species: Homo sapiens
Database: ChEA3 tissue library, breast
Content: genes co-expressed with the factor in samples of this tissue

Co-expressed genes (300):
UQCC3, LENG1, GADD45GIP1, TMEM223, PHKG1, POLR2L, TIMM13, P2RY11, CATSPERH, SRA1, FDX2, CTU1, ALKBH7, FUZ, NDUFA3, CCDC107, LSMEM2, FOXH1, ELOB, RPL36, UQCC2, C1orf35, ZNF579, RNASEK-C17orf49, BLOC1S1,
RPL28, ANAPC11, GEMIN7, NENF, MXD3, DALRD3, RAD9A, PET100, TAF10, CORT, ECE2, CTD-2192J16.22, SNX21, MRPL52, CHRNE, AK1, NUDT17, CISD3, MRGBP, ZNRD2, RPS19, CCR10, THTPA, SPOUT1, SLC25A11,
RP11-542C16.2, EIF5AL1, RP11-315D16.2, RP11-324H7.1, PTCD1, HTRA2, NUDT22, EME1, MMP24, JMJD8, BRICD5, MRPS12, COX5B, IGFLR1, ECI1, TMA7, GTF2IRD1P1, DOC2A, ATOX1, SIL1, HMGN5, GPATCH4, GABARAP, MCAT, AP4M1,
CHCHD1, PTGDR2, POLD4, MRTO4, TMEM11, URM1, ING2, PLD4, TOMM7, UBXN11, TTF1, ZFP91-CNTF, FOXP1, URAHP, DLEC1, TMEM258, CHCHD5, RSPH9, CD72, STK16, TBCA, MESD, CBARP, NPRL3, UQCR11,
UQCC5, RNF168, METAP2, TXNL4A, C5orf63, POLR2J, EMG1, GS1-393G12.13, NDUFA2, PIN4, MRPL53, NUDC, SLC5A2, YIPF2, EIF2S2, RNASEH2C, GPANK1, UQCRQ, UBA52, DND1, MLLT3, SNF8, RAB41, SHOX, RP11-345J4.5,
MRPL14, RP11-356M20.2, PPT2-EGFL8, RBMX2, MMAB, DDTL, MRPS11, RPS26, SYCE1L, NICOL1, CCDC34, GFER, CTC-479C5.12, RPL31P11, CABP7, RITA1, CWC15, GPM6A, RER1, NR2C2AP, HOXC9, BCKDK, GALT, PPCDC, AP2S1,
WBP4, NTMT1, UBE2J2, JMJD4, TIMM8B, SNX22, CXCR5, GTF2H5, RPLP1, LCMT2, RP11-694O4.1, SNRPB2, PCDHGA10, CCDC74BP1, CCNI2, TREH, RAB13, CNNM2, RPL34, DGCR6, RP9, POLR3GL, FMC1, DRC12, MAMSTR,
RPL38, ASB15, SNRNP27, DKC1, IAH1, NMT1, PET117, ZNF232, CHAF1A, PDAP1, NEUROD1, AC007192.4, VDAC1P8, ME2, FIMP1, UPF3AP2, RPL37A, XXBAC-BCX105D18.9, TTC28, MALSU1, DDX27, POLE4, TMEM53, SYF2, TRAPPC5,
ZNF576, RTF1, SREK1IP1, SFXN4, TMEM120A, SURF6, ATP6V1E2, WIPF3, ZFPM1, RP4-583P15.15, LMOD3, SNX8, CREB3, RP11-179A10.2, TIMM22, C8orf82, HABP4, EIF5B, OR7E38P, ANKRD19P, PLCE1, WDR83, FIBP, NEGR1, MBD3,
PTRHD1, SMDT1, HYI, SNX17, RNF187, DSN1, NELFE, RP11-435I10.4, FAU, RPL36AL, MRPS21, NTNG1, EIF3CL, MGMT, MAFF, ISY1, EIF3J, CISD1, RP11-468E2.4, COX6B1, LENG9, SNRPD1, PABPN1, DNAJC17, ZNF593,
TYSND1, PLEKHA3, CSNK2B, FAM161B, BRD7, ACTR5, CHMP3, RP11-468E2.2, SELENOH, MSH5-SAPCD1, FAM174C, TTC1, WIPF2, TCEAL9, VTI1BP1, SOX11, MMP24OS, THG1L, ADIRF, ELP6, NMT2, CDHR2, TMEM161A, SNRPF, LSM4,
MEA1, TRMT112, APC2, RBM25, UBE2W, TEN1-CDK3, COX7C, SLITRK5, PHLDA2, RPSAP48, RPUSD2, RP11-953B20.2, PGP, CCDC25, CFDP1, SERTAD1, POLR2F, SOX12, RPL23AP38, STOML2, NOSIP, BAIAP3, GDPGP1, CIB1, NEDD4L
